# L-cysteine biosynthetic process

Organism: Arabidopsis thaliana
Source: Gene Ontology annotations
Aspect: biological process
Evidence codes: IBA biological aspect of ancestor; IDA direct assay; IEA electronic annotation; IMP mutant phenotype; TAS traceable author statement

The chemical reactions and pathways resulting in the formation of L-cysteine, 2-amino-3-mercaptopropanoic acid.

Genes annotated directly (11):
- ROC4 (rotamase CYP 4): acts upstream of or within, IMP PMID:18845687
- CYSD2 (cysteine synthase D2): involved in, IEA; IBA
- CYSD1 (cysteine synthase D1): acts upstream of or within, IDA PMID:10889265 | involved in, IEA; IBA
- DES1 (L-cysteine desulfhydrase 1): involved in, IEA; IBA
- OASB (O-acetylserine (thiol) lyase B): acts upstream of or within, IDA PMID:10940562 | involved in, IEA; IBA
- SERAT2;2 (serine acetyltransferase 2;2): acts upstream of or within, IMP PMID:17293569 | involved in, IEA
- OASA2 (O-acetylserine (thiol) lyase (OAS-TL) isoform A2): involved in, IBA
- OASA1 (O-acetylserine (thiol) lyase (OAS-TL) isoform A1): acts upstream of or within, TAS PMID:10940562; IMP PMID:18441224 | involved in, IEA; IBA
- CS26 (cysteine synthase 26): involved in, IEA; IBA
- OASC (O-acetylserine (thiol) lyase isoform C): acts upstream of or within, IDA PMID:10940562 | involved in, IEA; IBA
- CYSC1 (cysteine synthase C1): acts upstream of or within, IDA PMID:10889265 | involved in, IEA; IBA

Genes annotated directly: involved in, IEA (5):
- AT1G55880 (Pyridoxal-5'-phosphate-dependent enzyme family protein)
- ATSERAT3;1 (Trimeric LpxA-like enzymes superfamily protein)
- SERAT1;1 (serine acetyltransferase 1;1)
- SERAT2;1 (serine acetyltransferase 2;1)
- SERAT3;2 (serine acetyltransferase 3;2)

Identifier: GO:0019344
Synonyms: cysteine anabolism; cysteine biosynthesis; cysteine formation; cysteine synthesis
Parent terms: is a sulfur amino acid biosynthetic process; is a serine family amino acid biosynthetic process; is a proteinogenic amino acid biosynthetic process
